Organism: Homo sapiens
Source: Human Phenotype Ontology gene annotations

Genes with this phenotype in their diseases (13):
- GREM1 (gremlin 1, DAN family BMP antagonist): Hereditary mixed polyposis syndrome (ORPHA:157794, frequent)
- CHEK2 (checkpoint kinase 2): Li-Fraumeni syndrome (ORPHA:524, occasional)
- SDHC (succinate dehydrogenase complex subunit C): Carney-Stratakis syndrome (OMIM:606864); Gastrointestinal stromal tumor (ORPHA:44890, occasional)
- KIT (KIT proto-oncogene, receptor tyrosine kinase): Gastrointestinal stromal tumor (ORPHA:44890, occasional)
- SDHB (succinate dehydrogenase complex iron sulfur subunit B): Carney-Stratakis syndrome (OMIM:606864); Gastrointestinal stromal tumor (ORPHA:44890, occasional)
- SDHA (succinate dehydrogenase complex flavoprotein subunit A): Gastrointestinal stromal tumor (ORPHA:44890, occasional)
- APC (APC regulator of Wnt signaling pathway): Familial adenomatous polyposis (ORPHA:733, very frequent)
- MDM2 (MDM2 proto-oncogene): Li-Fraumeni syndrome (ORPHA:524, occasional)
- CDKN2A (cyclin dependent kinase inhibitor 2A): Li-Fraumeni syndrome (ORPHA:524, occasional)
- BMPR1A (bone morphogenetic protein receptor type 1A): Hereditary mixed polyposis syndrome (ORPHA:157794, frequent)
- SDHD (succinate dehydrogenase complex subunit D): Carney-Stratakis syndrome (OMIM:606864)
- PDGFRA (platelet derived growth factor receptor alpha): Gastrointestinal stromal tumor (ORPHA:44890, occasional)
- TP53 (tumor protein p53): Li-Fraumeni syndrome (ORPHA:524, occasional)

Further genes annotated to more specific terms (276):
DLEC1 IL12RB1 RPL18 PIK3CA GPC3 IL12A DLK1 SERPINA1 CREBBP SETBP1 MRE11 RAD50 TLR2 NPAT PALB2 MITF CTNNB1 POFUT1 DLC1 F5 GPR35 MSH3 FOXE1 PAX4 CASP8
ABCB11 CDKN1B BLM MUTYH KRT5 TULP3 DIS3L2 ASL MET PKHD1 PDGFRL GCGR SEC23B RPL15 CDH1 JAK2 ATP7B RPL9 FGFR2 POLE RPL8 NF1 MYH11 WWOX GDF2
BLK AXIN1 CDKN1C IRF1 TNPO3 PDE11A RPL5 GCK SLC2A2 PLA2G2A COL4A5 SLC25A13 IRF5 SPRTN BCL10 ABCC8 TNFSF15 KLF6 SRC CEL SEMA4D FH AAGAB MBD4 KCNQ1OT1
AURKA ZFX AKT1 HFE DZIP1L ADA2 DICER1 POT1 SMARCD1 BRCA1 PMS2 RPS19 POU6F2 REST RPS15A CDKN2B RABL3 RNF6 PTPN3 MCC PALLD YY1 CCND1 COL4A6 MTOR
CC2D2A NEUROD1 BAP1 G6PC1 INPP5E C1S PTPN12 APPL1 SKIC2 BRIP1 MGMT PPOX ARID1A RPS27 PTEN HEATR3 RAD51D H19 FAS GNAS BRCA2 RAD21 EPCAM BAX HNF4A
MEG3 MSH2 PYGL SOX11 RPS10 RAD51C RPS26 WRN FLCN STK11 RPL35A TGFBR2 RPL26 CASP10 COL14A1 RPL11 IL1RN GIMAP5 TERT MSH6 MSR1 CTR9 RPS20 ERBB2 ABCB4
ACVRL1 STAT1 HEPACAM RPS7 INS AXIN2 ATM SMPD1 DOCK8 AIP GeneID:105259599 RNF43 GATA1 WT1 GPR101 NRAS PTPRJ SKIC3 IGF2R PIEZO2 CPOX FAH TRIP13 TMEM67 HABP2
RTL1 BUB1B PHKB ALK ARID1B NAB2 RAD51 AHCY POLD1 PMS1 ACD TJP2 RPL27 RPL31 RPGRIP1L MC1R VHL MMEL1 PSENEN POU2AF1 IL1B MPV17 SPRED1 RHBDF2 ATRX
FASLG TSR2 SOX4 JAG1 PRKAR1A NBN SPIB SMARCC2 KLF11 PDX1 TREX1 CTHRC1 IGF2 KRAS TCF4 KEAP1 POGLUT1 TERF2IP TRIM28 ARID2 LMNA BMP6 NTHL1 DKC1 RAD54B
ENG MEN1 PHKA2 MLH3 SEMA4A RPL35 PTBP1 KCNQ1 MST1 DCC BARD1 UROD DPF2 ATP2A2 CEP57 BRAF MINPP1 SLC37A4 SMARCA4 BUB1 MLH1 STAT6 SMAD4 BTK TFR2
PHKG2 SMARCE1 SMARCB1 CDK4 KCNJ11 EP300 BUB3 ZFTA HNF1A MAD1L1 RPS24 RPS28 RPS29 ROS1 PTCH1 LZTS1 FGFR3 HMBS SMAD7 GPC4 RPS17 PSAP ARSA BMP2 ASCC1
HBB

Phenotype: Neoplasm of the gastrointestinal tract
A tumor (abnormal growth of tissue) of the gastrointestinal tract.
Identifier: HP:0007378
Synonyms: Gastrointestinal tract neoplasia; Gastrointestinal tract neoplasm; Gastrointestinal tract tumor; Gastrointestinal tract tumour; GI tract tumor; GI tract tumour
Parent terms: is a Abnormality of the gastrointestinal tract; is a Digestive system neoplasm
Child terms with annotated genes: Zollinger-Ellison syndrome (7); Neoplasm of the liver (145); Multiple intestinal neurofibromatosis (1); Intestinal polyp (48); Benign gastrointestinal tract tumors (3); Intestinal carcinoid (4); Malignant gastrointestinal tract tumors (76); Neoplasm of the stomach (85); Primary peritoneal carcinoma (15); Anal margin neoplasm (4); Anal neoplasm (3); Gastrointestinal desmoid tumor (7); Biliary tract neoplasm (17); Gastrointestinal stroma tumor (7); Esophageal neoplasm (28); Neoplasm of the small intestine (18); Neoplasm of the large intestine (113)
